GO term: cellular response to potassium ion
Species: Sus scrofa
Database: Gene Ontology annotations
Description: Any process that results in a change in state or activity of a cell (in terms of movement, secretion, enzyme production, gene expression, etc.) as a result of a potassium ion stimulus.
Identifier: GO:0035865
Synonyms: cellular response to K+ ion; cellular response to potassium
Parent terms: is a response to potassium ion; is a cellular response to metal ion
Aspect: biological process
Evidence codes: IEA electronic annotation

Genes annotated directly: involved in, IEA (5):
CRHBP, DLG2, CACNA1H, NEK7, KCNJ10
